Set: DNA-templated Transcription Elongation (GO:0006354)
Species: Homo sapiens
Database: Enrichr library GO Biological Process 2026
Set type: genes annotated to a Gene Ontology biological process
Resource: http://www.geneontology.org/

Genes (58):
ADRM1 AFF1 AFF2 AFF3 AFF4 CDC73 CDK9 CTDP1 CTR9 EAF1 EAF2 ELL ELL2 ELL3 ELOB ELOF1 ELP2 ERCC3 GTF2F1 GTF2F2 LEO1 PAF1 PBRM1 PCID2 POLR1A
POLR1B POLR1C POLR1D POLR1E POLR1F POLR1G POLR1H POLR2A POLR2B POLR2C POLR2D POLR2E POLR2F POLR2G POLR2H POLR2I POLR2J POLR2K POLR2L POLR2M POLR3B RAD54L2 RTF1 SETD2 SKIC8
SUPT4H1 SUPT5H SUPT6H TCEA1 TCEA2 TCEA3 TCEANC TCEANC2
